Organism: Homo sapiens
Source: PathWhiz, Enrichment Map gene sets

Genes (30):
SCN1B, ATP1A4, ATP1A2, POMC, CACNB1, KCNIP2, PCSK2, ATP1B2, FXYD2, CACNA1A, ATP1A1, SLC6A4, DRD1, ATP1B1, KCND2, CACNA2D2, ATP1B4, SLC6A3, GRIN2A, GRIN1, OPRM1, GRIN3A, CHRNA4, SLC6A2, CHRNB2,
HTR1A, ATP1A3, ATP1B3, SCN10A, ADRA1A

Pathway: Ropivacaine Action Pathway
Identifier: PW000410
